Organism: Rattus norvegicus
Source: miEAA, GO Annotations indirect mature

microRNAs (2):
rno-miR-378a-3p, rno-miR-378a-5p

microRNA set: proteolysis involved in protein catabolic process (GO:0051603)
